Organism: Homo sapiens
Source: Harmonizome dataset CCLE Cell Line Gene Expression Profiles
Set type: cell line
Association: gene-cell line associations by differential expression of gene across cell lines
Measurement: gene expression by microarray

High expression (186):
FAM181A, CFAP43, SH3GL1P2, CCL20, LOC339874, CX3CL1, DUOX2, ATP12A, CAST, IL19, ANKUB1, DLK2, H19, TNFSF18, TBC1D8, ZC3H12A, RHBDL1, SCGB1A1, GRIK1-AS1, PHYHD1, BLCAP, DKFZP434J0226, ADRB2, PTK6, GPR87,
KHDC1L, SCEL, B4GALT5, CXCL3, DKFZp451B082, NDFIP2, MUC16, OFCC1, ADAM8, IFNGR1, GJB4, LCN2, SDC4, LOC440704, GLUD1, ACER3, VNN3P, LAMC2, LOC285740, ANO1, COL17A1, CSF3, SOX21, MAP3K9, PLLP,
EYA2, PRSS27, LTBP3, CALML5, TERB2, ALOX15B, NCCRP1, ARHGEF4, SACK1C, CD177, B4GALNT2, SNX31, RAPGEFL1, ARHGEF15, CALML3, SMR3A, APOL1, CXCL6, RNF13, PPEF2, UPK1B, TSKS, SYT8, METTL27, CNBD2,
C6orf58, GANAB, TMEM185A, JMJD7, ADAM28, ZG16B, PROM2, CDH3, SLC6A1, IL36G, FER1L6-AS1, BANF2, ABCA13, PDIA2, TM9SF4, LOC253044, IRX4, MORN3, PRG3, ERAP1, ANO9, TMPRSS4, HLA-G, APLP2, TSPAN3,
MIR205HG, SAT1, OSBPL3, SEMA4B, GDPD2, AKAP11, SLC6A14, SEMA3A, DDX17, SRPX2, SERINC3, CAPN1, CSTA, TP53AIP1, RHCG, TMEM252, KIAA1217, PADI3, PLEKHG3, WIPF2, PI3, LEMD2, FLJ23867, FGFR3, DUOXA1,
MS4A15, LEFTY1, FEZ1, GLUL, HES5, CSTB, TRADD, IRF6, SPZ1, SERPINF1, PISD, MUC2, SUSD2, SSH3, S100A9, STEAP2, PLSCR2, ANKRD22, ZNF750, CERS3, ZDHHC5, ERO1A, PSCA, LOC284294, DLG5,
MROH2A, LY86-AS1, LOC100506731, REC114, PGLYRP4, ILDR1, TVP23C, SOX7, PLAAT4, TNMD, SLC2A12, ABCG1, PGAP3, MIR205, LY6D, IZUMO4, CD7, PRM2, TRIM54, CAPN12, LPAR3, TYRO3P, SLC38A2, NAA40, SLC11A2,
MUC4, REV1, PLXNB2, SGSM2, PEDS1, IGF2BP2, LGALS8, ALDH7A1, CLDN1, LYPD5, SUSD6

Low expression (183):
MAD2L2, TFPT, LCLAT1, TTC33, RIMOC1, LYG1, USP14, CRYAA, ZBTB35, DNM1L, PGBD2, CD300LD-AS1, EIF1B, TSLIG1, SCFD2, EID2, LINC00487, PCDHB5, SLC38A10, MRPL34, LSM10, ARHGDIG, CEP76, RPTOR, CCL11,
DHX40, ZNF584, CRYBA1, PGD, ZNF837, DYDC1, MPC2, NAPG, LOC100129361, PARPBP, ATP5ME, CREM, ZNF576, C5orf34, TMEM147, VAPA, MFSD6L, COPS4, THOC1, SEH1L, TOE1, MYH15, C2orf76, NOSIP, CDK5,
PRPF31, ADAMTS12, H4C4, RNFT2, YARS2, PLPPR1, NDUFS5, ATG4C, OR10H2, RPAP2, ABHD6, CDC37, BABAM1, FTSJ3, SNAI1, SEMG1, CDH7, MYL5, LRRC37B, FAM170B, USP32, BAX, FAAP20, COA7, MCOLN1,
OBP2A, C10orf67, RSPH9, MIMS1, PANK3, TMEM53, TMEM130, PDE6D, CLDN2, MIIP, MED21, DUSP19, PEPD, GAN, ZNF184, MTERF3, ANKRD13C, U2AF2, FGF18, HTN3, H4C6, CYTH2, ISLR2, ZNF146, GABRG3,
ZNF444, EIF2B3, LIG3, LOC284933, DNLZ, POLR2K, WNK4, APBB3, LINC02878, CTPS1, NSMCE2, ALDH8A1, OR2W1, CYB5A, SEC22B, C19orf53, ELOF1, MED29, CIDEC, BICD1, DIRAS3, STX18, MRM3, SLITRK4, SPATC1L,
TIMM17A, ZNF75A, ALMS1, SMARCA5, ING2, HMGCS1, USP38, IQCN, GPT, SEPTIN4, DCANP1, EEIG2, DDX20, GABRR3, TBCE, AIRE, FAM229B, NR5A1, LECT2, ZNF670, CBX2, FAAP24, TTC7B, MAGOHB, COPS9,
CD48, LAMTOR2, H4C8, USP13, GNL2, DIXDC1, CARD8, HPF1, ADAM6, CZIB, PSMD8, DOK1, MMACHC, ADGRF3, SAP30BP, WDR62, DRC8, NUDT6, MRFAP1, ANP32D, NDUFC1, CARS2, NUDT4, PPM1D, ZNF771,
ROCK1, THAP8, IGHV1-69, ZNF461, LOC284600, RIDA, IP6K1, SIRT4

Set: SNU899
cell line derived from upper_aerodigestive_tract (Cancer Cell Line Encyclopedia)
